# ZNF354C (zinc finger protein 354C)

Organism: Homo sapiens
Source: ChEA3 tissue library, ovary
Content: genes co-expressed with the factor in samples of this tissue

Co-expressed genes (300):
RPS4XP13, VN1R81P, CPLANE1, ZNF849P, LRRC37A15P, SETSIP, HSPA8P18, RAB41, RP11-22B10.3, HDAC2, RP3-405J10.5, RP11-481A20.10, RP11-359H18.2, ZNF37A, E2F6P4, KIAA1143, MTND2P40, ZFP30, RPL21P32, ZNF729, ATP5F1AP10, ETF1P1, ZNF391, AGGF1P3, RP11-484D2.3,
RP11-317B7.2, SEPTIN14P12, RP11-729L2.2, RP11-18B3.3, RP11-474L11.5, ZNF507, RP3-415N12.1, BTBD10P2, RP6-24A23.6, HIGD1C, RP11-5A11.2, RP11-107K17.2, RP11-310H4.6, ZNF879, RP11-332O19.2, ZNF137P, RPL5P18, OR4A14P, ZNF491, THAP12P2, ZNF98, POLR3C, RP11-42O15.2, AL121657.4, IL6STP1,
CTD-2083E4.5, AC005776.1, CNOT6LP1, RP13-93L13.1, MTND1P34, PPATP1, ZNF736P8Y, AC006328.1, AC012005.2, HNRNPA1P73, CTA-415G2.2, BNIP3P29, COX6CP8, OR7E117P, ZNF85, SETP11, FAM133CP, TMEM263, TERF1P1, AC139103.1, HNRNPA1P11, MTCO3P17, RPL31P58, MSANTD4, CBX3P5,
TSPAN2, CTAGE11P, RPL12P14, RP11-204E4.4, NPM1P28, RP11-2G17.1, USP46, TYW3, AP000866.1, AC023128.2, AC092106.1, AC126544.4, SETP22, MTND4P13, MPHOSPH8, IMMP1LP1, FARSBP1, RP11-365D23.4, DORIP1, AC138517.6, GPX1P2, CDCA3, ZNF699, RP11-257I8.1, RPS10P3,
RP11-102M11.1, HNRNPA1P37, DUTP2, AC124914.3, LGI2, RNF144A, HSPA14, HNRNPDP1, RP11-1217F2.9, HNRNPKP3, ETV3L, GSX2, HORMAD1, CCDC30, SETP21, RP11-382H24.2, RPL21P129, RP11-1217F2.22, DCAF13P3, NTSR2, HNRNPCP8, RP11-365O16.5, RP11-56B16.2, KIF5B, TBC1D12,
RP11-302F12.2, RP11-1074O12.1, RP11-927P21.5, SETP5, ZNF528, DYNLT2, TLK1P1, RP11-478B9.3, MTA3, HNRNPA1P36, UBTFL9, AC009963.6, SCG3, RPL12P4, TMX2P1, KRABD2, RP11-193I22.2, AC007326.9, RP11-724O16.1, PHF6, TAS2R63P, ZNF281, AC105402.2, RP11-490K7.1, RPL31P7,
NEXN, FZD4, IL33R, RP11-252O18.3, TBC1D19, HNRNPA1P13, RMI1, SEL1L2, CTD-2542C24.14, RPL17P26, SETP20, CTC-463N11.1, TAS2R19, RP11-744D14.1, ZNF682, KRTAP4-1, CCSAP, SETP14, UBE3A, RP11-531F16.3, CUL4AP1, CYP3A7-CYP3A51P, RP11-124L9.6, ZDHHC17, LRR1,
LSMEM1, RPS15AP10, VSX2, CAPN7, PFN1P2, ERMN, CCDC14, ICE2, UBE2Q2, MED6, NOTCH2NLA, CASP8AP2, RP11-616M17.1, CUL5, PDCL3P4, PTGES3, ZUP1, KCTD9P4, CDK20, SETP3, RPS13P2, GSPT1, RPL5P17, SLC25A52, N4BP2,
CSGALNACT2, METTL21EP, ZNF182, RP11-9D8.1, ZNF44, NF1P12, HSPA8P16, PAXBP1, RP11-411B10.8, HNRNPA1P12, CTAGE16P, ABCA11P, HACD2, ZNF92, RP4-714D9.4, B3GAT2, RP11-146N23.1, RPS3AP46, BAZ2B, CCT6P2, RP11-673D15.8, NDUFB9P2, AC004019.10, SLC9A7, HNRNPA1P43,
GMEB1, KDM6A, PSMD10P1, ARHGEF7, TAS2R15P, UBTD2, PHF3, FANCB, PBX1, RPL17P20, USP9YP21, RPS4XP1, NDE1, RPS3AP39, EHBP1, AADAT, HSPA8P9, ANKHD1, UBE2V1P2, HSPA8P11, IKZF3, RP11-557F20.2, HOXD10, USP45, RP11-561N12.2,
RAB22A, ZFP2, SLC16A6P1, GPR19, ERLEC1P1, CCDC13, RHOXF2B, MBOAT2, IKZF2, MTND4LP5, ZNF204P, LDHBP2, U91328.2, RP11-58A17.2, RP11-255H23.5, HNRNPCP7, THUMPD1, PLEKHA4, ANKRD12, CALM2P4, ZNF594, SAP30L, TNIK, MRPS14, RP11-27I1.4,
RP11-488L18.4, AC079248.1, ZCCHC9, ARF1P2, ZNF606, SIRT1, RP4-562J12.1, PPP3R1, ZNF181, CSNK2A3, THAP9, ZNF730, LMBR1, RPL21P127, STX17, CEP44, ZNF285, NKAPP1, RP11-530A18.1, HAS2, RP3-341D10.1, ASTE1, VN1R108P, RPL9P25, EIF4EBP2
